Organism: Homo sapiens
Source: Rat Genome Database disease ontology annotations
Evidence codes: EXP inferred from experiment; IAGP association of genotype and phenotype; IDA direct assay; IEP expression pattern; IMP mutant phenotype; ISO sequence orthology

Genes annotated directly (274):
- KCNK2: treatment, ISO PMID:22425721
- EPHA4: ISO PMID:17418490; ISO PMID:17970742; ISO PMID:21931787
- ACAN: ISO PMID:14769391
- ID2: ISO PMID:11746449
- C1QB: ISO PMID:16345062
- BAMBI (BMP and activin membrane bound inhibitor): ISO PMID:28035406
- MIR494: ameliorates, ISO PMID:28601045
- ATP2A2: ISO PMID:21930674
- SPP1: ISO PMID:15592854
- ATP2A1: ISO PMID:21930674
- MFN1: ISO PMID:26981103 | treatment, ISO PMID:26079325
- FN1: IDA PMID:20347014
- FGF1: IDA PMID:18482974; IDA PMID:21663406; ISO PMID:20488178; 1 more
- MIF: ISO PMID:15067555
- PDGFB: ISO PMID:21568693
- SHH: treatment, ISO PMID:24837681
- MAP3K5: ISO PMID:10331432
- LRP5: treatment, ISO PMID:24090150
- CCL13: ISO PMID:9698165
- LEP: ISO PMID:19777863
- ADIPOQ: IEP PMID:16213239
- SLIT3: ISO PMID:16262652
- CCR1 (C-C motif chemokine receptor 1): ISO PMID:21332278
- MAP1LC3B: EXP from CTD PMID:29793971
- GDNF: ISO PMID:22342994 | treatment, IMP PMID:26415641; IMP PMID:28296347; ISO PMID:22490786; 1 more
- ANXA1: ISO PMID:15248295 | treatment, IDA PMID:17917587
- ESR2: ISO PMID:25105782
- VEGFA: EXP from CTD PMID:21092735; ISO PMID:21092735
- NEFL: treatment, ISO PMID:18772508
- CAV1: ISO PMID:17275798
- EPHA7: ISO PMID:16983667
- TP53: ISO PMID:23595775
- JAK2: treatment, ISO PMID:23274522
- MPO: ISO PMID:22986158
- ATG7 (autophagy related 7): ISO PMID:25040536
- IL18: ISO PMID:18367607 | treatment, ISO PMID:23140983
- FLT1: ISO PMID:17409380
- CASP9: ISO PMID:21748659 | treatment, ISO PMID:27339639
- AQP4: EXP from CTD PMID:21092735; ISO PMID:20517941; ISO PMID:21092735; 1 more
- CASP12: ISO PMID:19215662 | treatment, ISO PMID:26884858
- NFE2L2: treatment, ISO PMID:24747453
- NQO1: ISO PMID:28881715 | treatment, ISO PMID:24747453
- NOS1: ISO PMID:19291395; ISO PMID:20633123
- SIAH1: treatment, ISO PMID:27256506
- GHSR (growth hormone secretagogue receptor): ISO PMID:25261791
- CYBB (cytochrome b-245 beta chain): ISO PMID:20679217
- SERPINC1: treatment, IDA PMID:15792522
- ABCC8: IEP PMID:20410530; ISO PMID:20410530 | treatment, ISO PMID:20410530; ISO PMID:25763638
- HMGB1: ISO PMID:20195207
- CCND3: ISO PMID:18008145
- PLA2G2A: ISO PMID:19306380; ISO PMID:21868473
- PTGS2: ISO PMID:18606213
- ATF4: EXP from CTD PMID:29793971
- CCL5: ISO PMID:20478301
- NEFM: treatment, ISO PMID:18772508
- FIS1: treatment, ISO PMID:26079325
- SLIT1 (slit guidance ligand 1): ISO PMID:16262652
- GAP43: treatment, ISO PMID:24968269
- IRF5: treatment, ISO PMID:24968269
- PPARGC1A: ISO PMID:22208735
- ADRA1A: ISO PMID:16524515
- APOE: IAGP PMID:18581664; ISO PMID:30036659
- EPHA3 (EPH receptor A3): ISO PMID:16083359
- ROBO1: ISO PMID:27893610
- BMP2: ISO PMID:23770801
- GRN: ISO PMID:19946692
- SCN3A: ISO PMID:16109750
- SOX2 (SRY-box transcription factor 2): ISO PMID:23169458
- RARA (retinoic acid receptor alpha): ISO PMID:16420438
- EGFR: ISO PMID:20869112; ISO PMID:21402118
- HIF1A: EXP from CTD PMID:21092735; ISO PMID:21092735
- KMO: ISO PMID:26524415
- PLAUR: ISO PMID:21573723
- CSF3: treatment, IDA PMID:21953623
- NOS3: ISO PMID:17287083
- XBP1: EXP from CTD PMID:29793971
- TNF: ISO PMID:20633123
- MRC1: treatment, ISO PMID:24968269
- PDCD1LG2: ISO PMID:29665726
- TRPA1: ISO PMID:21367919
- XYLT1: ISO PMID:18765417
- CASP1 (caspase 1): ISO PMID:18367607
- BCAN: treatment, ISO PMID:15016081
- TRAF7: ISO PMID:30100091
- CASP3: EXP from CTD PMID:14588118; ISO PMID:18378144; ISO PMID:21748659 | treatment, ISO PMID:27256506; ISO PMID:27339639
- RBMX: ISO PMID:23180094
- MAPT: treatment, ISO PMID:22052241
- ENSA: ISO PMID:16344894
- NFKBIA: treatment, ISO PMID:21134362
- VWF: ISO PMID:25771801
- ENO2: ISO PMID:18343116
- ITIH4: severity, ISO PMID:21559420
- AIF1: ISO PMID:17158026
- CHL1: ISO PMID:21337374
- ANP32B: ISO PMID:25034417
- MAP1LC3A: ISO PMID:23637053; ISO PMID:24559459 | treatment, ISO PMID:23852559
- SLC25A27: ISO PMID:18534681
- RHOA: ISO PMID:27893610
- PTEN: ISO PMID:28601045
- PDCD1: treatment, ISO PMID:29665726
- FAS: ISO PMID:17518537; ISO PMID:17703359; ISO PMID:29738767
- BDNF: IMP PMID:16022868; ISO PMID:19203225 | treatment, ISO PMID:22490786; ISO PMID:24551172
- HSPA5: ISO PMID:21933012
- ADARB1: ISO PMID:20456005
- TNFRSF1A: ISO PMID:16083358
- IL4R: ISO PMID:20623539
- RYR1: ISO PMID:27998200
- TNC: ISO PMID:11085900
- CAPN1: treatment, ISO PMID:23102374
- DDIT3: EXP from CTD PMID:29793971
- MFN2: ISO PMID:26079325 | treatment, ISO PMID:28404953
- CCR2: ISO PMID:18338959
- CSPG4: IEP PMID:19604403; ISO PMID:22042562; ISO PMID:22243800
- SPARC (secreted protein acidic and cysteine rich): ISO PMID:17611274
- KCNJ10: ISO PMID:20375134
- SLIT2: ISO PMID:19783284; ISO PMID:27893610
- F2: ISO PMID:16344894
- RAD21: treatment, ISO PMID:33741460
- PTGS1: ISO PMID:11063829; ISO PMID:17184185
- NTRK2: ISO PMID:20597685; ISO PMID:22027236; ISO PMID:25476166
- PLA2G6: ISO PMID:21868473
- NOS2: ISO PMID:17287083
- TLR1 (toll like receptor 1): ISO PMID:21970496 | treatment, ISO PMID:21970496
- KDR: ISO PMID:17409380
- IL10: treatment, ISO PMID:29691718
- MYRF: ameliorates, ISO PMID:27370227
- CDC42: ISO PMID:15736231
- EPO: treatment, IDA PMID:22196867
- NTRK3: ISO PMID:18585435
- ATM (ATM serine/threonine kinase): ISO PMID:21748659
- GJC2: treatment, ISO PMID:26415641
- ID3: ISO PMID:11746449
- MIR21: exacerbates, ISO PMID:31102912
- NOG (noggin): treatment, ISO PMID:18221366
- KCNN4: ISO PMID:24606313
- SOD1: EXP from CTD PMID:17457363 | treatment, IDA PMID:18722523; IMP PMID:16689664
- AGER (advanced glycosylation end-product specific receptor): ISO PMID:20195207
- IL1R1: ISO PMID:16456668
- TACR1 (tachykinin receptor 1): ISO PMID:18945947
- TERT: IDA PMID:15798365; ISO PMID:23793903
- HGF: ISO PMID:17549731 | treatment, IDA PMID:22140459; ISO PMID:17549731
- CSF2: treatment, IDA PMID:15658127
- BECN1: EXP from CTD PMID:29793971; ISO PMID:21806471; ISO PMID:24559459 | treatment, ISO PMID:23852559
- BNIP3: ISO PMID:23637053
- GSTA4: ISO PMID:22160604
- NAPEPLD: ISO PMID:18930143
- KLK6: IEP PMID:16987227
- ICAM1 (intercellular adhesion molecule 1): treatment, ISO PMID:8627308
- CRP: ISO PMID:22404382
- MT-ND3: ISO PMID:20438613
- HRH3: ISO PMID:16671478
- RPSA: ISO PMID:19196078
- FKBP1B: ISO PMID:27998200
- FADD: treatment, ISO PMID:23574812
- MET: ISO PMID:17549731
- IL6: treatment, ISO PMID:27085942; ISO PMID:29691718
- TLR4: severity, ISO PMID:25990044
- NCF2: ISO PMID:14644473
- AKT1S1: EXP from CTD PMID:17457363
- CXCL10: ISO PMID:19170890
- NGFR: ISO PMID:11223160 | treatment, ISO PMID:23748892
- IFNB1: ameliorates, IDA PMID:17426631; ISO PMID:20109445
- MDM2: ISO PMID:23595775
- CDK1: ISO PMID:19672039
- MMP9: treatment, ISO PMID:25763638
- MAP1B (microtubule associated protein 1B): ISO PMID:17880387
- EIF5A: ISO PMID:23238062
- P2RX7: EXP from CTD PMID:15258577
- ATG5: EXP from CTD PMID:29793971; ISO PMID:25040536
- JUN: ISO PMID:21132399
- ADORA2A: ISO PMID:17559837
- TOP2A: ISO PMID:40789519
- HMOX1: treatment, ISO PMID:23943397
- NKX6-1: ISO PMID:18687784
- PON1 (paraoxonase 1): treatment, ISO PMID:12897486
- NTF3 (neurotrophin 3): IMP PMID:16022868
- IL1B: ISO PMID:16038625; ISO PMID:23209732 | treatment, ISO PMID:29691718
- APAF1 (apoptotic peptidase activating factor 1): ISO PMID:21748659
- CCNH: ISO PMID:21710280
- CR2: ISO PMID:26502875
- CD274: ISO PMID:29665726
- NGF: ISO PMID:12499054; ISO PMID:16915089
- BRCA2: ISO PMID:21748659
- AMBRA1: EXP from CTD PMID:29793971
- MMP2: treatment, ISO PMID:24436993
- ERBB3 (erb-b2 receptor tyrosine kinase 3): ISO PMID:11797086
- ANKRD1: ISO PMID:17610582
- ADCY3: treatment, ISO PMID:24970286
- EFNB2 (ephrin B2): ISO PMID:12944508; ISO PMID:33794069
- IL4: ISO PMID:20623539
- CNR1: ISO PMID:18930143
- PDE4D: treatment, ISO PMID:24970286
- NLK: ISO PMID:24395089
- CAPZB: ISO PMID:20141154
- DCC (DCC netrin 1 receptor): ISO PMID:16998900
- GJA1: treatment, ISO PMID:23403365; ISO PMID:24183749
- PPP1R15A: EXP from CTD PMID:29793971; ISO PMID:17578450
- CXCL1 (C-X-C motif chemokine ligand 1): ISO PMID:9698165
- ANXA2: ISO PMID:15248295
- MAP2: ISO PMID:21704982
- FGF2: treatment, ISO PMID:24968269
- TGFB1: ISO PMID:15145083
- BNIP3L: ISO PMID:23637053
- PARP1: EXP from CTD PMID:15696051; ISO PMID:21748659
- BCL2: treatment, ISO PMID:27256506
- GFAP: ISO PMID:10225952; ISO PMID:21250919 | treatment, ISO PMID:24968269
- ID1: ISO PMID:11746449
- NRG1: ameliorates, ISO PMID:20734425 | exacerbates, ISO PMID:26993800
- TRPM4: treatment, ISO PMID:19169264; ISO PMID:25763638
- TUG1: treatment, ISO PMID:30287503
- GPER1: ISO PMID:22975889
- BAX: treatment, ISO PMID:27256506
- MIR411 (microRNA 411): ISO PMID:29738767
- THBS1: ISO PMID:19719963
- GOT2: ISO PMID:27150525
- OLIG2: treatment, ISO PMID:22173726; ISO PMID:28452182
- SLC7A5: ISO PMID:19388351
- AQP1: EXP from CTD PMID:21092735; ISO PMID:18248364; ISO PMID:21092735
- BMP4: ISO PMID:23770801 | treatment, IDA PMID:18803859
- PLAU: ISO PMID:21573723
- GPX3: ISO PMID:21559420
- PRKCG: ISO PMID:10501452
- EPHB2: ISO PMID:12944508 | ameliorates, ISO PMID:33794069
- DAB2: ISO PMID:17317100
- MTOR: treatment, ISO PMID:20678995
- NTF4 (neurotrophin 4): ISO PMID:25476166
- SIGMAR1 (sigma receptor chaperone 1): treatment, ISO PMID:36373991
- LRP1: treatment, ISO PMID:23867460
- XDH: ISO PMID:1649310
- CNR2 (cannabinoid receptor 2): ISO PMID:18930143
- IRF1: ISO PMID:11723173
- PPP1CC: ISO PMID:29033188
- PPARD: ISO PMID:20058304
- KDM6B: ISO PMID:22578249
- ANXA5: ISO PMID:15248295
- CYBA: ISO PMID:16345062
- CCNE1: ISO PMID:16759516
- HSP90AB1: ISO PMID:24499940
- ULK1: ISO PMID:25040536
- AKT1: ISO PMID:20678995
- SMURF1: ISO PMID:23595775
- CTSS (cathepsin S): ISO PMID:16344894
- TLR2: treatment, ISO PMID:24966901
- MIR214: treatment, ISO PMID:30287503
- ESR1: ISO PMID:25105782
- ADCYAP1: ISO PMID:15698618; ISO PMID:15913892
- NEFH: treatment, ISO PMID:18772508; ISO PMID:32168135
- RGMA: treatment, ISO PMID:16585268
- TBP: ISO PMID:24710803
- SQSTM1: EXP from CTD PMID:29793971
- FOXO3: ISO PMID:22930444
- APEX1: ISO PMID:18637713
- KIF3B: ISO PMID:23093447
- CDKN1B: ISO PMID:18319192
- GAPDH: treatment, ISO PMID:27256506
- TGFB2 (transforming growth factor beta 2): ISO PMID:15145083
- ADORA1: ISO PMID:17853654; ISO PMID:18289533
- LUM: ISO PMID:18482974
- ENDOG: ISO PMID:16689664
- RELA: ISO PMID:17918744
- PTPRZ1: ISO PMID:12895450 | treatment, ISO PMID:15016081; ISO PMID:18065151
- GRK6 (G protein-coupled receptor kinase 6): ISO PMID:23359120
- DUSP1: ISO PMID:18630599 | treatment, ISO PMID:19383246
- SOCS2: ISO PMID:11723173
- HSPB1: ISO PMID:12098653 | treatment, ISO PMID:30287503
- NOX4: ISO PMID:27998200
- VIM: ISO PMID:10225952; ISO PMID:21250919
- FOXP3: treatment, ISO PMID:30287503
- IL1RN: IEP PMID:17964877; ISO PMID:16038625
- CRH (corticotropin releasing hormone): ISO PMID:20458328
- THBD: IDA PMID:15307903
- CDK19 (cyclin dependent kinase 19): ISO PMID:18008145
- VHL: ISO PMID:20125055
- NTRK1: ISO PMID:18585435

Further genes annotated to more specific terms (19):
HSPA4, CD163, CHST14, SPG7, EGR1, FASLG, CCL2, EPOR, PLAT, ITGAM, FGFR2, TNFRSF1B, HMGCS1, ELANE, MT2A, AMIGO3, ADAMTS13, MIR17, L1CAM

Disease: Spinal Cord Injuries
Penetrating and non-penetrating injuries to the spinal cord resulting from traumatic external forces (e.g., WOUNDS, GUNSHOT; WHIPLASH INJURIES; etc.).
Identifier: DOID:9000039
Synonyms: Post-Traumatic Myelopathies; Post Traumatic Myelopathy; Spinal Cord Contusion; Spinal Cord Contusions; Spinal Cord Injury; Spinal Cord Laceration
Parent terms: is a spinal cord disease; is a Wounds and Injuries; is a Nervous System Trauma
Child terms with annotated genes: Spinal Cord Compression (27)
